maintenance of postsynaptic specialization structure
Canis lupus familiaris, Gene Ontology annotations

A process which maintains the organization and the arrangement of proteins in the presynaptic specialization.

Identifier: GO:0098880
Parent terms: is a postsynaptic density organization; is a maintenance of synapse structure
Child terms with annotated genes: maintenance of postsynaptic density structure (7)
Aspect: biological process
Evidence codes: IEA electronic annotation

Genes annotated directly (3):
- CADM1 (cell adhesion molecule 1): involved in, IEA
- RAPSN (receptor associated protein of the synapse): involved in, IEA
- SYNGAP1 (synaptic Ras GTPase activating protein 1): involved in, IEA

Further genes annotated to more specific terms (7):
CSMD2 DLG3 SHANK1 DLG1 PRICKLE1 TANC2 SHANK3
